Organism: Homo sapiens
Source: miEAA, miRBase Seed family mature

microRNAs (1):
hsa-miR-3171

microRNA set: GAUGUAU
